Organism: Xenopus laevis
Source: Xenbase phenotype annotations

Genes whose perturbation gives this phenotype (2):
- raf1.L (Raf-1 proto-oncogene, serine/threonine kinase L homeolog): mRNA injection PMID:37066513
- raf1.S (Raf-1 proto-oncogene, serine/threonine kinase S homeolog): mRNA injection PMID:37066513

Phenotype: increased size of the mesoderm
An increase in the size of the mesoderm.
Identifier: XPO:0129549
Synonyms: enlarged mesoderm
